# manubrium sterni

Organism: Mus musculus
Source: Alliance of Genome Resources curated wild-type expression
Aspect: anatomical structure

Genes expressed here (5):
- Bmp5 (bone morphogenetic protein 5): (TS23, RNA in situ) PMID:9475750
- Runx2 (runt related transcription factor 2): (TS24, RNA in situ) PMID:9182762
- Enpp2 (ectonucleotide pyrophosphatase/phosphodiesterase 2): (TS24, RNA in situ) PMID:10473125
- Slc26a7 (solute carrier family 26, member 7): (TS23, RNA in situ) PMID:21267068
- Matn4 (matrilin 4): (TS27, immunohistochemistry) PMID:11279097

Identifier: EMAPA:18723
Parent terms: part of sternum
